# G protein-coupled serotonin receptor signaling pathway

Organism: Homo sapiens
Source: Gene Ontology annotations
Aspect: biological process
Evidence codes: IDA direct assay; IEA electronic annotation; IMP mutant phenotype

The series of molecular signals generated as a consequence of a G protein-coupled serotonin receptor binding to one of its physiological ligands.

Genes annotated directly (7):
- DRD4 (dopamine receptor D4): involved in, IEA
- HTR2A (5-hydroxytryptamine receptor 2A): involved in, IDA PMID:16517693; IDA PMID:18703043; IMP PMID:18703043
- HTR2B (5-hydroxytryptamine receptor 2B): involved in, IDA PMID:16517693; IMP PMID:18703043; IDA PMID:19057895; IDA PMID:7926008
- HTR2C (5-hydroxytryptamine receptor 2C): involved in, IDA PMID:18703043
- HTR6 (5-hydroxytryptamine receptor 6): involved in, IEA
- HTR7 (5-hydroxytryptamine receptor 7): involved in, IEA
- INSL3 (insulin like 3): involved in, IDA PMID:22654853

Further genes annotated to more specific terms (12):
PLCB3, HTR1A, ADCY6, HTR4, GNAO1, HTR1B, GNAQ, HTR1D, HTR1E, GNAI1, HTR5A, HTR1F

Identifier: GO:0098664
Synonyms: G-protein coupled serotonin receptor signaling pathway
Parent terms: is a G protein-coupled receptor signaling pathway
Child terms with annotated genes: adenylate cyclase-inhibiting serotonin receptor signaling pathway (10); phospholipase C-activating serotonin receptor signaling pathway (6)
